PMC6824562-pone.0224148.s009.xlsx-PC3 DOWN-GeneNames
Homo sapiens, Enrichr library Rummagene signatures

Study: PMC6824562
Set type: gene sets mined from supplementary tables of open-access papers
Resource: https://rummagene.com/

Labelled down (33):
CCDC6, API5, KPNA3, EIF4G1, HDGF, SRRM1, HNRNPD, SLIRP, NAP1L4, RBBP6, H1-5, HNRNPA1L2, CTTN, TP53BP1, STMN1, RSL1D1, TOP2A, HNRNPA1L3, WDR43, CLNS1A, DDX21, NOLC1, RBM39, NCBP1, SRRM2,
TCOF1, HNRNPA1, LRRFIP1, EIF5B, HNRNPU, ZRANB2, DUT, SQSTM1
